Gene list: GOBP_CGMP_METABOLIC_PROCESS
Species: Homo sapiens
Database: MSigDB 2026.2.Hs, GO biological process
Description: cGMP metabolic process
Exact source: GO:0046068

Members (21):
ADNP EDNRB GNAT1 GUCA2B GUCY1A1 GUCY1A2 GUCY1B1 GUCY2C GUCY2D GUCY2F NPPA NPPB NPPC NPR1 NPR2 PDE10A PDE1A PDE2A PDE5A PDE9A RUNDC3A
